Organism: Canis lupus familiaris
Source: Gene Ontology annotations
Aspect: biological process
Evidence codes: IEA electronic annotation

Genes annotated directly (1):
- CXCL13 (C-X-C motif chemokine ligand 13): involved in, IEA

GO term: endothelial cell chemotaxis to fibroblast growth factor
The directed movement of an endothelial cell in response to the presence of fibroblast growth factor (FGF).
Identifier: GO:0035768
Parent terms: is a cell chemotaxis to fibroblast growth factor; is a endothelial cell chemotaxis
